Organism: Canis lupus familiaris
Source: Gene Ontology annotations
Aspect: biological process
Evidence codes: IBA biological aspect of ancestor; IEA electronic annotation

Genes annotated directly (3):
- ATF5 (activating transcription factor 5): involved in, IEA
- SAXO6 (stabilizer of axonemal microtubules 6): involved in, IBA
- WDR62 (WD repeat domain 62): involved in, IBA

Further genes annotated to more specific terms (33):
A0A8I3NQX9, A0A8I3PA33, A0A8I3PQH9, ALMS1, C10orf90, CCDC15, CCNF, CDK5RAP2, CENATAC, CEP120, CEP131, CEP295, CEP76, CHMP1A, CHMP2A, CHMP2B, CHMP3, CHMP4C, FBXW5, GEN1, KAT2A, NAT10, NPM1, NUP62, PKHD1,
PPP1R35, RBM14, ROCK2, SASS6, SPICE1, STIL, TMEM67, XRCC3

GO term: regulation of centrosome cycle
Any process that modulates the frequency, rate or extent of the centrosome cycle, the processes of centrosome duplication and separation.
Identifier: GO:0046605
Parent terms: is a regulation of cell cycle process; is a regulation of microtubule-based process; is a regulation of cellular component organization
Regulates: regulates centrosome cycle
Child terms with annotated genes: regulation of centrosome duplication (34); negative regulation of centrosome cycle (7)
